Organism: Homo sapiens
Source: Harmonizome dataset PFOCR Pathway Figure Associations 2023
Set type: pathway

Genes (7):
- RUNX2 (RUNX family transcription factor 2)
- GRB2 (growth factor receptor bound protein 2)
- SOS1 (SOS Ras/Rac guanine nucleotide exchange factor 1)
- LDLR (low density lipoprotein receptor)
- IGF1R (insulin like growth factor 1 receptor)
- EBP (EBP cholestenol delta-isomerase)
- SREBF1 (sterol regulatory element binding transcription factor 1)

Gene list: PMC3178084__F2
Runx2-deficient cells exhibit suppression of genes by insulin at multiple stages of the signaling pathway (Pathway Figure Optical Character Recognition, )
Study: PMC3178084
Link: https://pfocr.wikipathways.org/figures/PMC3178084__F2.html
